Organism: Homo sapiens
Source: GeneSigDB
Tissue: Mouth
Study organism: Human
Platform: Custom cDNA Array
Source paper: PMID 14683528, Table2a1

Genes (12):
- AKR1C3 (aldo-keto reductase family 1 member C3)
- ATP5PB (ATP synthase peripheral stalk-membrane subunit b)
- CHORDC1 (cysteine and histidine rich domain containing 1)
- CPS1 (carbamoyl-phosphate synthase 1)
- DDX24 (DEAD-box helicase 24)
- GTF2F2 (general transcription factor IIF subunit 2)
- NNT (nicotinamide nucleotide transhydrogenase)
- NUP58 (nucleoporin 58)
- RAB29 (RAB29, member RAS oncogene family)
- TAF13 (TATA-box binding protein associated factor 13)
- XPA (XPA, DNA damage recognition and repair factor)
- ZKSCAN1 (zinc finger with KRAB and SCAN domains 1)

Signature: Mouth_Huang03_18genes
Table 2: List of the up-regulated genes and ESTs in the microarray
